# Cerebral sinovenous thrombosis ORPHA:329217

Organism: Homo sapiens
Source: Enrichr library Orphanet Augmented 2021
Set type: genes associated with a disease
Resource: http://www.orphadata.org/

Genes (102):
A1CF ABCG8 AFM AGXT AGXT2 AHSG AKR1C4 ALB AMBP APCS APOA1 APOA2 APOA5 APOB APOC3 APOH ASGR1 ASGR2 BAAT C3P1 C4BPA C8A C8B CCND2P1 CFHR2
CFHR5 CPB2 CPN1 CREB3L3 CRP CYP3A7 DIO1 F11 F13B F2 F5 F7 F9 FABP1 FETUB FGA FGB FGG FGL1 G6PC1 GC HABP2 HAO1 HAO2 HGD
HP HPD HPR HPX INHBC ITIH1 ITIH2 ITIH3 KNG1 MBL2 NAT8 NR0B2 NR1H4 OIT3 ORM1 ORM2 PAH PGLYRP2 PLA2G12B PLG PON1 PROC PRODH2 PROZ SAA4
SERPINA11 SERPINA4 SERPINA6 SERPINA7 SERPINC1 SERPIND1 SERPINF2 SLC17A1 SLC17A2 SLC17A3 SLC22A10 SLC22A7 SLC25A47 SLC2A2 SLCO1B1 SMLR1 SULT2A1 TAT TM4SF5 TMPRSS6 TTR UGT2A3 UGT2B10 UGT2B27P UGT2B4
UROC1 VTN
